GO0007067 mitosis
Homo sapiens, miEAA, miRWalk GO mature

microRNAs (185):
hsa-let-7a-5p, hsa-let-7b, hsa-let-7b-5p, hsa-let-7c, hsa-let-7c-5p, hsa-let-7d-5p, hsa-let-7e, hsa-let-7e-5p, hsa-let-7f-5p, hsa-let-7g, hsa-let-7g-5p, hsa-let-7i-5p, hsa-miR-1-3p, hsa-miR-100-5p, hsa-miR-101-3p, hsa-miR-103a-3p, hsa-miR-106a-5p, hsa-miR-106b-5p, hsa-miR-107, hsa-miR-10a-5p, hsa-miR-10b-5p, hsa-miR-1180-3p, hsa-miR-122-5p, hsa-miR-1226-3p, hsa-miR-1229-3p,
hsa-miR-124-3p, hsa-miR-1250-5p, hsa-miR-125b-5p, hsa-miR-1260b, hsa-miR-127-3p, hsa-miR-128-3p, hsa-miR-129-5p, hsa-miR-1296-5p, hsa-miR-1301-3p, hsa-miR-1307-3p, hsa-miR-130b-3p, hsa-miR-130b-5p, hsa-miR-132-3p, hsa-miR-140-3p, hsa-miR-141-3p, hsa-miR-142-3p, hsa-miR-145-5p, hsa-miR-146a-5p, hsa-miR-148a-3p, hsa-miR-148b-3p, hsa-miR-149-5p, hsa-miR-155-5p, hsa-miR-15a-5p, hsa-miR-15b-5p, hsa-miR-16-5p,
hsa-miR-17-3p, hsa-miR-17-5p, hsa-miR-181a-5p, hsa-miR-181b-5p, hsa-miR-181d-5p, hsa-miR-182-5p, hsa-miR-183-5p, hsa-miR-185-5p, hsa-miR-186-5p, hsa-miR-187-3p, hsa-miR-188-5p, hsa-miR-18a-3p, hsa-miR-18a-5p, hsa-miR-18b-5p, hsa-miR-192-5p, hsa-miR-193a-3p, hsa-miR-193b-3p, hsa-miR-195-5p, hsa-miR-196a-5p, hsa-miR-196b-5p, hsa-miR-197-3p, hsa-miR-19b-3p, hsa-miR-200a-3p, hsa-miR-200b-3p, hsa-miR-200c-3p,
hsa-miR-203a-3p, hsa-miR-204-5p, hsa-miR-20a-5p, hsa-miR-21-5p, hsa-miR-212-3p, hsa-miR-215-5p, hsa-miR-218-5p, hsa-miR-22-3p, hsa-miR-22-5p, hsa-miR-221-3p, hsa-miR-222-3p, hsa-miR-23a-3p, hsa-miR-23b-3p, hsa-miR-24-3p, hsa-miR-25-3p, hsa-miR-25-5p, hsa-miR-26a-5p, hsa-miR-26b-5p, hsa-miR-27a-3p, hsa-miR-28-5p, hsa-miR-296-3p, hsa-miR-29a-3p, hsa-miR-29b-3p, hsa-miR-29c-3p, hsa-miR-302d-3p,
hsa-miR-30a-5p, hsa-miR-30b-5p, hsa-miR-30c-5p, hsa-miR-30e-5p, hsa-mir-31, hsa-miR-31-3p, hsa-miR-31-5p, hsa-miR-320a-3p, hsa-miR-320b, hsa-miR-320c, hsa-miR-324-3p, hsa-miR-324-5p, hsa-miR-326, hsa-miR-328-3p, hsa-miR-330-3p, hsa-miR-330-5p, hsa-miR-331-3p, hsa-miR-335-5p, hsa-miR-339-5p, hsa-miR-340-5p, hsa-miR-342-5p, hsa-miR-346, hsa-miR-34a-5p, hsa-miR-34b-3p, hsa-miR-34c-5p,
hsa-miR-361-3p, hsa-miR-361-5p, hsa-miR-365a-3p, hsa-miR-370-3p, hsa-miR-372-3p, hsa-miR-373-3p, hsa-miR-375-3p, hsa-miR-376a-3p, hsa-miR-378a-3p, hsa-miR-421, hsa-miR-423-3p, hsa-miR-423-5p, hsa-miR-424-5p, hsa-miR-425-5p, hsa-miR-429, hsa-miR-4326, hsa-miR-449a, hsa-miR-449b-5p, hsa-miR-451a, hsa-miR-455-3p, hsa-miR-484, hsa-miR-497-5p, hsa-miR-500a-3p, hsa-miR-501-5p, hsa-miR-502-3p,
hsa-miR-502-5p, hsa-miR-503-5p, hsa-miR-505-3p, hsa-miR-505-5p, hsa-miR-542-3p, hsa-miR-551b-3p, hsa-miR-590-3p, hsa-miR-615-3p, hsa-miR-652-3p, hsa-miR-663a, hsa-miR-671-5p, hsa-miR-7-5p, hsa-miR-708-5p, hsa-miR-744-5p, hsa-miR-760, hsa-miR-766-3p, hsa-miR-769-3p, hsa-miR-769-5p, hsa-miR-874-3p, hsa-miR-877-3p, hsa-miR-877-5p, hsa-miR-885-5p, hsa-miR-9-5p, hsa-miR-92a-1-5p, hsa-miR-92a-3p,
hsa-miR-92b-3p, hsa-miR-93-3p, hsa-miR-93-5p, hsa-miR-935, hsa-miR-941, hsa-miR-96-5p, hsa-miR-98-5p, hsa-miR-99a-3p, hsa-miR-99a-5p, hsa-miR-99b-3p
